Gene set: parvum
Species: Homo sapiens
Database: Harmonizome dataset GeneRIF Biological Term Annotations
Set type: biological term
Association: gene-biological term associations from literature-supported statements describing functions of genes
Measurement: association by literature curation

Genes (16):
BIRC5 CD274 CDC42 FGD4 ICAM1 MIR221 MIR98 MIRLET7A1 MIRLET7I SIRT1 SOCS4 TLR1 TLR2 TLR6 TLR9 WASL
